voltage-gated potassium channel activity involved in cardiac muscle cell action potential repolarization (GO:0086008)
Rattus norvegicus, miEAA, GO Annotations indirect mature

microRNAs (2):
rno-miR-1-3p, rno-miR-16-5p
